Organism: Homo sapiens
Source: Probes & Drugs

Targets (72):
- HTR2B (5-hydroxytryptamine receptor 2B): cellular pActivity 6.12
- CACNB4 (calcium voltage-gated channel auxiliary subunit beta 4): blocker; drug target
- PTGS1 (prostaglandin-endoperoxide synthase 1): biochemical pActivity 4.81
- EGFR (epidermal growth factor receptor): cellular pActivity 6.1
- FYN (FYN proto-oncogene, Src family tyrosine kinase): cellular pActivity 6.14
- CACNA1C (calcium voltage-gated channel subunit alpha1 C): blocker; drug target
- CACNA2D3 (calcium voltage-gated channel auxiliary subunit alpha2delta 3): blocker; drug target
- CACNA2D1 (calcium voltage-gated channel auxiliary subunit alpha2delta 1): blocker; drug target
- ADRB3 (adrenoceptor beta 3): cellular pActivity 5.36
- CHRM3 (cholinergic receptor muscarinic 3): cellular pActivity 5.67
- DRD1 (dopamine receptor D1): biochemical pActivity 4.95
- SLC6A3 (solute carrier family 6 member 3): biochemical pActivity 5.66; cellular pActivity 5.64
- CACNB2 (calcium voltage-gated channel auxiliary subunit beta 2): blocker; drug target
- TACR2 (tachykinin receptor 2): cellular pActivity 5.4
- PDE4A (phosphodiesterase 4A): biochemical pActivity 4.68
- CACNA1I (calcium voltage-gated channel subunit alpha1 I): blocker; drug target
- CYP2C19 (cytochrome P450 family 2 subfamily C member 19): biochemical pActivity 5.0
- SLC6A4 (solute carrier family 6 member 4): biochemical pActivity 5.92; cellular pActivity 6.04
- CACNG1 (calcium voltage-gated channel auxiliary subunit gamma 1): blocker; drug target
- CACNA2D2 (calcium voltage-gated channel auxiliary subunit alpha2delta 2): blocker; drug target
- HRH1 (histamine receptor H1): cellular pActivity 5.45
- CYP2D6 (cytochrome P450 family 2 subfamily D member 6 (gene/pseudogene)): biochemical pActivity 6.0
- CHRM5 (cholinergic receptor muscarinic 5): cellular pActivity 5.42
- MAPK1 (mitogen-activated protein kinase 1): biochemical pActivity 4.47
- DRD3 (dopamine receptor D3): biochemical pActivity 6.17; cellular pActivity 5.92
- CHRM2 (cholinergic receptor muscarinic 2): biochemical pActivity 5.47
- ADORA3 (adenosine A3 receptor): biochemical pActivity 5.01; cellular pActivity 5.56
- CACNA2D4 (calcium voltage-gated channel auxiliary subunit alpha2delta 4): blocker; drug target
- TP53 (tumor protein p53): biochemical pActivity 4.7
- ADRA1A (adrenoceptor alpha 1A): cellular pActivity 4.96
- HRH2 (histamine receptor H2): cellular pActivity 7.01
- KCNH2 (potassium voltage-gated channel subfamily H member 2): biochemical pActivity 6.37
- CACNA1G (calcium voltage-gated channel subunit alpha1 G): blocker; drug target
- CACNA1F (calcium voltage-gated channel subunit alpha1 F): blocker; drug target
- OPRM1 (opioid receptor mu 1): biochemical pActivity 5.15
- LMNA (lamin A/C): biochemical pActivity 5.05
- CACNG3 (calcium voltage-gated channel auxiliary subunit gamma 3): blocker; drug target
- ALOX15 (arachidonate 15-lipoxygenase): biochemical pActivity 4.5
- TSHR (thyroid stimulating hormone receptor): biochemical pActivity 5.1
- CACNA1B (calcium voltage-gated channel subunit alpha1 B): blocker; drug target
- CACNB3 (calcium voltage-gated channel auxiliary subunit beta 3): blocker; drug target
- CACNA1D (calcium voltage-gated channel subunit alpha1 D): blocker; drug target
- CACNA1H (calcium voltage-gated channel subunit alpha1 H): blocker; drug target
- CACNG6 (calcium voltage-gated channel auxiliary subunit gamma 6): blocker; drug target
- HTR1A (5-hydroxytryptamine receptor 1A): biochemical pActivity 6.67; cellular pActivity 6.38
- SLC6A2 (solute carrier family 6 member 2): biochemical pActivity 5.86; cellular pActivity 5.86
- SCN5A (sodium voltage-gated channel alpha subunit 5): cellular pActivity 5.11
- CACNA1S (calcium voltage-gated channel subunit alpha1 S): blocker; drug target
- CACNG4 (calcium voltage-gated channel auxiliary subunit gamma 4): blocker; drug target
- CACNG8 (calcium voltage-gated channel auxiliary subunit gamma 8): blocker; drug target
- HIF1A (hypoxia inducible factor 1 subunit alpha): biochemical pActivity 5.3
- ABCB11 (ATP binding cassette subfamily B member 11): biochemical pActivity 4.19
- CACNA1E (calcium voltage-gated channel subunit alpha1 E): blocker; drug target
- RORC (RAR related orphan receptor C): biochemical pActivity 4.9
- CYP3A4 (cytochrome P450 family 3 subfamily A member 4): biochemical pActivity 5.0
- ALDH1A1 (aldehyde dehydrogenase 1 family member A1): biochemical pActivity 5.1
- CACNA1A (calcium voltage-gated channel subunit alpha1 A): blocker; drug target
- CHRM1 (cholinergic receptor muscarinic 1): cellular pActivity 5.35
- CACNG5 (calcium voltage-gated channel auxiliary subunit gamma 5): blocker; drug target
- CHRM4 (cholinergic receptor muscarinic 4): cellular pActivity 5.77
- CACNG2 (calcium voltage-gated channel auxiliary subunit gamma 2): blocker; drug target
- HRH3 (histamine receptor H3): biochemical pActivity 4.56
- SLC18A2 (solute carrier family 18 member A2): biochemical pActivity 8.89
- CYP2C9 (cytochrome P450 family 2 subfamily C member 9): biochemical pActivity 8.3
- ESR1 (estrogen receptor 1): biochemical pActivity 4.78
- ADRA2A (adrenoceptor alpha 2A): biochemical pActivity 5.17; cellular pActivity 5.9
- FFP: biochemical pActivity 4.45
- CACNG7 (calcium voltage-gated channel auxiliary subunit gamma 7): blocker; drug target
- CYP1A2 (cytochrome P450 family 1 subfamily A member 2): biochemical pActivity 4.9
- SIGMAR1 (sigma receptor chaperone 1): cellular pActivity 7.12
- ADRA2C (adrenoceptor alpha 2C): cellular pActivity 5.88
- CACNB1 (calcium voltage-gated channel auxiliary subunit beta 1): blocker; drug target

Compound: SULOCTIDIL
